Organism: Homo sapiens
Source: Probes & Drugs

Targets (6):
- BLA(TEM-2): cellular pActivity 5.41
- KDM4E (lysine demethylase 4E): biochemical pActivity 4.5
- MAPT (microtubule associated protein tau): biochemical pActivity 4.75
- MAZF: biochemical pActivity 4.78
- RORC (RAR related orphan receptor C): biochemical pActivity 4.82
- TLR9 (toll like receptor 9): cellular pActivity 5.26

Compound: PD230354
